Spinal Stenosis Of Lumbar Region
Homo sapiens, Harmonizome dataset DisGeNET Gene-Disease Associations

Link: https://www.disgenet.org/browser/0/1/0/C0158288
Set type: disease
Association: gene-disease associations curated from genetic association studies
Measurement: genetic association by data aggregation from genome-wide association and other genetic association studies

Genes (26):
AMH, ANGPTL2, CAPN1, CAT, COL9A2, CRLF1, CRNKL1, EHMT1, ELN, GOLPH3, IL6, LEP, LPAR1, LSS, LTBP2, LTBP4, MAP6, MMP2, MMP9, MT-CO2, NHS, PTGS2, TGFB1, THBS2, VDR,
VEGFA
